Relations of Homo sapiens ITPR2 in curated interaction databases, through Pathway Commons

ITPR2 interacts with ANLN (BioGRID) [PMID 31586073]; ATG16L1 (BioGRID) [PMID 30196744]; ATP2A1 (BioGRID) [PMID 34079125]; B3GAT1 (BioGRID) [PMID 34079125]; BANK1 (HPRD) [PMID 11782428]; BBOX1 (IntAct/BioGRID) [PMID 26186194, 28514442, 33961781]; BCAP31 (BioGRID) [PMID 34079125]; BCL2L1 (BIND) [PMID 16179951]; BCL2L10 (IntAct) [PMID 27995898]; BMI1 (IntAct/BioGRID) [PMID 34316702]; BTF3 (BioGRID) [PMID 33644029]; BUB1B (BioGRID) [PMID 36736316]; C3orf52 (BioGRID) [PMID 33961781]; C5AR1 (BioGRID) [PMID 33961781]; CA8 (IntAct/BioGRID) [PMID 26186194, 28514442, 33961781]; CABP2 (BioGRID) [PMID 33961781]; CACNG2 (IntAct/BioGRID) [PMID 26186194, 28514442, 33961781]; CALD1 (BioGRID) [PMID 35271311]; CALM1 (BioGRID) [PMID 35271311]; CALM2 (BioGRID) [PMID 35271311]; CALM3 (BioGRID) [PMID 35271311]; CAMK2A (IntAct/BioGRID) [PMID 32707033]; CAMK2B (IntAct/BioGRID) [PMID 32707033]; CAMK2D (IntAct/BioGRID) [PMID 29426014, 32707033]; CAMK2G (IntAct/BioGRID) [PMID 32707033].
ITPR2 interacts with CAPZA2 (IntAct/BioGRID) [PMID 26496610]; CAPZB (BioGRID) [PMID 35271311]; CCDC8 (BioGRID) [PMID 24711643]; CCR6 (BioGRID) [PMID 33961781]; CDC42 (BioGRID) [PMID 31871319]; CHRNA3 (IntAct/BioGRID) [PMID 28514442, 33961781]; CNPY3 (BioGRID) [PMID 36966971]; CTDNEP1 (IntAct/BioGRID) [PMID 27880917]; CYP2C9 (BioGRID) [PMID 34079125]; DERL1 (BioGRID) [PMID 34079125]; DHFR2 (BioGRID) [PMID 34079125]; DNAJC1 (BioGRID) [PMID 33957083]; DNAJC16 (BioGRID) [PMID 33957083]; DNAJC25 (BioGRID) [PMID 33957083]; ECT2 (BioGRID) [PMID 31586073]; EIF4G1 (IntAct/BioGRID) [PMID 30021884]; ELOVL5 (BioGRID) [PMID 34079125]; EMD (BioGRID) [PMID 34079125]; ERGIC1 (BioGRID) [PMID 34079125]; ESR2 (BioGRID) [PMID 29509190]; EXOC1 (IntAct) [PMID 31413325]; FKBP8 (BioGRID) [PMID 32877691]; GJA1 (BioGRID) [PMID 34079125]; GJD3 (BioGRID) [PMID 34079125]; GPR17 (BioGRID) [PMID 33961781].
ITPR2 interacts with HAX1 (BioGRID) [PMID 32877691]; HERC2 (BioGRID) [PMID 25476789]; HNF4A (BIND) [PMID 14988562]; HSD17B11 (BioGRID) [PMID 34079125]; HSD3B7 (BioGRID) [PMID 34079125]; IPPK (IntAct/BioGRID) [PMID 28514442, 33961781]; IRAG1 (BioGRID) [PMID 33961781]; ITPR3 (BioGRID) [PMID 35271311]; KIF14 (BioGRID) [PMID 31586073]; KIF20A (BioGRID) [PMID 31586073]; KIF23 (BioGRID) [PMID 31586073]; L3MBTL2 (IntAct/BioGRID) [PMID 28514442, 33961781]; LAMP3 (BioGRID) [PMID 34079125]; LINC01554 (BioGRID) [PMID 30809309]; LMAN1 (BioGRID) [PMID 34079125]; LNPK (BioGRID) [PMID 34079125]; LPAR1 (IntAct/BioGRID) [PMID 26186194, 28514442]; MAD2L2 (BioGRID) [PMID 30154076]; MAGEA9 (BioGRID) [PMID 33961781]; MAGEA9B (BioGRID) [PMID 33961781]; MYH9 (IntAct/BioGRID) [PMID 26496610]; NUP107 (IntAct/BioGRID) [PMID 26496610]; NUP155 (BioGRID) [PMID 34079125]; NXF1 (BioGRID) [PMID 22658674]; OTULINL (BioGRID) [PMID 31056421].
ITPR2 interacts with P2RY12 (IntAct/BioGRID) [PMID 26186194, 28514442, 33961781]; PPL (BioGRID) [PMID 33961781]; PRC1 (BioGRID) [PMID 31586073]; PRKACA (BioGRID/HPRD) [PMID 11694504, 33957083]; PRKN (BioGRID) [PMID 35256949]; PSMC3 (BioGRID) [PMID 26186194]; PTPN1 (BioGRID) [PMID 32877691]; PXMP2 (BioGRID) [PMID 34079125]; RAB11A (BioGRID) [PMID 34079125]; RAB29 (IntAct/BioGRID) [PMID 28514442, 33961781]; RAB7A (BioGRID) [PMID 34432599]; RAB9A (BioGRID) [PMID 34079125]; RASEF (BioGRID) [PMID 33961781]; REEP5 (BioGRID) [PMID 34079125]; RHOA (BioGRID) [PMID 31871319]; RIGI (BioGRID) [PMID 32513696]; RNF123 (BioGRID) [PMID 29676528]; RPN1 (BioGRID) [PMID 32788342, 34079125]; RPN2 (BioGRID) [PMID 34079125]; SEC61B (BioGRID) [PMID 34079125]; SEC62 (BioGRID) [PMID 34079125]; SGF29 (BioGRID) [PMID 33961781]; SIRT6 (BioGRID) [PMID 34244565]; SLC15A3 (IntAct/BioGRID) [PMID 30833792]; SLC25A46 (BioGRID) [PMID 32877691].
ITPR2 interacts with SOX2 (BioGRID) [PMID 34732716]; SSR1 (BioGRID) [PMID 34079125]; ST7 (BioGRID) [PMID 29395067]; TAFA4 (IntAct/BioGRID) [PMID 28514442, 33961781]; TESPA1 (IntAct/BioGRID) [PMID 26186194, 28514442, 33961781]; TGOLN2 (BioGRID) [PMID 35696571]; TMT1A (BioGRID) [PMID 34079125]; TNNC2 (BioGRID) [PMID 33961781]; TOP3B (BioGRID) [PMID 35748872]; TPRA1 (BioGRID) [PMID 33961781]; TRIM67 (BioGRID) [PMID 36215168]; TRPC1 (HPRD) [PMID 11336651]; TRPC4 (IntAct/BioGRID/HPRD) [PMID 11163362]; UNC93B1 (IntAct/BioGRID) [PMID 30833792]; VIRMA (BioGRID) [PMID 29507755]; ZNRF4 (IntAct/BioGRID) [PMID 28514442, 33961781]; ZRANB1 (BioGRID) [PMID 33853758, 35944360].